Organism: Mus musculus
Source: TFLink, small- and large-scale evidence

Targets (37):
Smad1, Slc16a4, Llgl1, Smad6, Pmp22, Adam19, Il1r2, Serpinf1, Ccl2, Pxmp2, Srd5a2, Elmo2, Fzd2, Clec10a, Plagl1, Nqo1, Ly6f, Sgpp1, Tagln, Pou6f1, Msln, Ccl7, Ncam1, Cnn1, Ly6c1,
Ass1, Nkd2, Tubb5, Pcna, Gas1, Spp1, Ankrd1, Cxcl10, Hes2, Ly6a, Eef1b2, Krt19

Transcription factor: Hoxc8 (homeobox C8)
